# abnormal nail plate morphology

Organism: Mus musculus
Source: Mouse Genome Informatics, Mammalian Phenotype annotations of single-gene genotypes

any structural anomally of the hard and translucent portion of the nail, composed of keratin, which serves to protect the tips of digits

Genes whose perturbation gives this phenotype (1):
- Foxn1 (forkhead box N1): Foxn1<nu>/Foxn1<nu> PMID:15610506

Identifier: MP:0012403
Parent terms: is a abnormal nail morphology
